Gene list: cul4a-ring e3 ubiquitin ligase complex
Species: Homo sapiens
Database: Harmonizome dataset COMPARTMENTS Curated Protein Localization Evidence Scores
Description: A ubiquitin ligase complex in which a cullin from the Cul4A subfamily and a RING domain protein form the catalytic core; substrate specificity is conferred by an adaptor protein. (Gene Ontology, GO_0031464)
Set type: cellular component
Association: protein-cellular component associations by integrating evidence from manual literature curation
Measurement: association by literature curation

Genes (8):
- TRPC4AP (transient receptor potential cation channel subfamily C member 4 associated protein)
- ERCC8 (ERCC excision repair 8, CSA ubiquitin ligase complex subunit)
- RBX1 (ring-box 1)
- CRBN (cereblon)
- DDB1 (damage specific DNA binding protein 1)
- CUL4A (cullin 4A)
- DTL (denticleless E3 ubiquitin protein ligase adapter)
- GLMN (glomulin)
